# aplasia cutis-enamel dysplasia syndrome

Organism: Rattus norvegicus
Source: Rat Genome Database disease ontology annotations
Evidence codes: ISO sequence orthology

A syndrome characterized by localized scalp aplasia, dental enamel anomalies, and a relatively mild neurodevelopmental disorder that has material basis in heterozygous mutation in the FOSL2 gene on chromosome 2p23.

Genes annotated directly (1):
- Fosl2 (FOS like 2, AP-1 transcription factor subunit): ISO from OMIM; ISO from ClinVar PMID:25741868

Identifier: DOID:0070843
Synonyms: ACED
Parent terms: is a autosomal dominant disease; is a ectodermal dysplasia; is a Neurodevelopmental Disorders
